Organism: Homo sapiens
Source: ChEA3 tissue library, pancreas
Content: genes co-expressed with the factor in samples of this tissue

Co-expressed genes (300):
HUWE1, USP34, ATG2B, PUM2, WDFY3, TNKS, MED13, GSK3B, BLTP1, SPECC1L, PRPF8, NF1, BCOR, AFF4, AGAP1, AKAP11, UBR5, WNK1, CLASP1, PCNX1, YLPM1, SMG7, USP24, PRR14L, ANKRD17,
ZC3H11A, RALGAPB, NR2C2, BRAF, CCDC6, AP1G1, CREB3L2, ZNF318, UBE4B, DYNC1H1, USP9X, ARHGEF12, XPR1, NCOA6, UBR3, TAOK1, WAC, ZCCHC14, AFF1, PTPN11, ATP9A, SLC23A2, CNOT1, TEAD1, SOS1,
IGF1R, MTMR3, ADAR, TCF20, SIK2, RANBP2, SPIRE1, PDS5B, SEC24B, NCKAP1, ARCN1, GGA2, FYCO1, VPS13D, OTUD4, RGP1, BRPF3, ARFGEF1, IDS, ZNF507, TNKS2, PCM1, NBR1, PEG10, PUM1,
LONRF2, BPNT2, CHD8, RAPH1, APC, KCTD3, ZNF592, TMEM178B, MACF1, HIPK2, SIK3, RPS6KA3, RIMOC1, SYNJ1, KDM3B, PHF2, FAM120B, CSDE1, SMCR8, MRTFB, PDZD8, ZHX3, ECPAS, TOP2B, IQGAP1,
DIP2B, BCL9, GIGYF2, ZZEF1, BMPR2, STXBP1, ZXDB, TAB2, ZSWIM5, SOCS7, GATAD2B, ZBTB4, MSL2, UNC13A, KAT6A, TEX2, CBX5, ATRN, MFSD6, CAPRIN1, CAMSAP2, GPR75, ATMIN, AGFG1, CLTC,
TMEM131, RPRD2, DENND11, TRIM33, TMED8, ZFR, SPIN1, ANKFY1, SIN3A, KLHL42, GPR107, MEF2A, MYCBP2, CDON, SNX25, ARMCX4, ARFGEF2, KIF1B, SEPTIN3, RNF111, RFX7, FOXJ3, CLOCK, SYNJ2, DCAF1,
DYNLL2, PTBP3, NAV1, OCRL, TBL1X, ZMYND11, CRTC3, RAB3GAP2, UBAP2L, ZFYVE9, ABLIM1, FAM91A1, BTRC, LATS1, HIPK1, MYO5A, KIAA1671, SNX19, G3BP2, EP300, ZNF280B, MAP3K2, PHF3, MED1, EIF4G3,
TGOLN2, HTT, KIDINS220, SLC7A2, PDCD6IP, FRS2, SCRN1, SLC10A5, RELCH, PDPK1, ZKSCAN2, GLI3, ELL2, ZNF275, KCND3, PER3, MAPK1, SLC7A1, OSBP, RP11-317B17.4, ITCH, MTMR7, IL6ST, ITPR1, BSN,
ARFGEF3, ZKSCAN8, RABGAP1, TTBK2, NMNAT2, PDS5A, NSD1, MFAP3, QSER1, TP53BP1, BICRAL, FOXJ2, PCDHGB3, VIRMA, GPRASP3, NR3C2, GNAO1, HERC2, FBXO38, CMTM4, CAMSAP1, KIF13A, ARF3, MAP2, CPD,
CDK12, MED13L, DICER1, TRAPPC10, KIF5A, NEO1, USP7, TASOR2, MED14, UBP1, UBR4, NFASC, CAPN7, CANX, ABHD2, LARP1, PAPSS2, PDZD2, MEGF9, WASHC5, SCAF8, ATP2A2, COBLL1, BACE1, MYO1D,
NDST2, PKD2, ZNF175, XRN1, HIVEP2, ZMIZ1, PAFAH1B1, KDM3A, GNS, SETD2, FBXO30, ASXL2, NCR3LG1, PAPOLA, RAB3B, YTHDF3, POGK, KLHDC10, RP11-266L9.3, RP5-1100E15.4, CACNA2D2, ELAPOR1, TAB3, PIK3C2A, SEC24D,
ZBTB33, SMARCA2, SMAD4, CERK, FHIP2A, PCDHB6, COBL, RC3H2, SDK1, CTD-2010I16.1, CSNK1G1, HTATSF1, CPLANE1, FOXN3, SOS2, CD46, VWA8, GPR135, SMC1A, CYB5D1, AREL1, CERS6, MSI2, HDLBP, BTBD7

Transcription factor: ARHGAP35 (Rho GTPase activating protein 35)
